ZNF879 (zinc finger protein 879)
Homo sapiens, ChEA3 tissue library, ovary

Content: genes co-expressed with the factor in samples of this tissue

Co-expressed genes (300):
UBTD2, SPIN1, ZNF726, CANX, RBBP9, ZNF354C, PI4K2B, ZFP62, ZNF204P, CGGBP1, RP11-1365D11.1, ZNF730, API5, ZNF322, HNRNPLL, SCYL2, GLO1, RP11-255H23.5, SOCS6, CEP20, VN1R85P, FAM8A1, SEPTIN2, DCLRE1A, VPS35,
BNIP3P26, ZNF729, RP11-478C6.6, MRS2, USP1, PYURF, DNM1L, BNIP3P24, ABCA11P, MAT2B, TRMT1L, NCKAP1, ZNF140, ATG5, DSTN, ZNF137P, ZNF816, RHOT1, DESI2, XPO1, B3GLCT, TMEM263, SC5D, TWSG1, MFF,
EIF1AX, ZNF32, CTD-2666L21.1, CIBAR1, SLC71A2, RBBP7, VDAC3, CUL5, FZD6, RAB22A, ZBTB1, HCFC2, FOXN2, CTD-2561J22.3, ZNF569, ZNF528, ZNF410, PPM1A, TAF7, AGFG1, SPAST, PPP4R3A, MBOAT2, ZNF572, NUDT21,
ZNF664, CLTC, TMPO, ARPP19, SNX6P1, PAWR, CTNNA1, POLR2B, ZNF582, ARL5B, CAND1, FAR1, TWF1, BNIP2, GDI2, SLC71A1, GABPA, SP3, XRCC5, PRKRA, HSD17B12, CEP78, FBXO28, PAIP1, UBE2D2,
TSN, SRP9, ABCD3, MEX3C, ZNF229, STXBP3, PCYOX1, PPP2R5C, MANEA, SIKE1, PTAR1, ZMYND11, TMED7, NRAS, GINS1, RP11-27I1.4, NEDD1, OSBPL8, MAN1A2, SLC30A5, TMED2, EIF5, ADNP2, CUL1, ZNF878,
VN1R84P, MCMBP, ITCH, PGM3, XRN2, CTC-260E6.9, SF3B1, ZNF845, DHX15, MSANTD4, ATP6AP2, PSMA5, SLC25A24, ZDHHC2, CFAP97, CTD-3018O17.5, HACD2, SRPK1, CMTR2, ZNF680, ZNF485, IFT52, TMEM128, RP11-420K14.2, YTHDF2,
CDC23, G3BP1, GNG12, G2E3, ELMOD2, PRKAR1A, RAB4A, RPAP3, AIDA, SRSF3, RP11-488L18.6, SMARCE1, GRPEL2, SET, QKI, WWTR1, RWDD4, FKTN, DHX40, NCOA4, HLTF, ZNF391, RP5-874C20.7, SLC25A36P1, ZNF24,
HECTD1, HDAC2, FAM199X, RAVER2, TLCD4, NEMP1, SSR1, UBE3A, SPCS3, ZNF107, ZFX, GNAQ, ELOVL7, RP11-420K14.3, CEP57, TASOR2, CARNMT1, PSMD5, TMEM245, CCNC, TMTC3, TLCD4-RWDD3, ISCA1, DCK, FANCL,
MRPL19, PPIL1, NAE1, MFAP3L, GRSF1, HAPSTR1, SLC35A1, ZNF98, CDK2AP1, RPL39P36, AFTPH, NKAPD1, ADSS2, PDIK1L, FASTKD1, LRPPRC, SNX16, TUSC3, INTS14, DDX50, MLEC, RFK, HSPA14, UBE2Q2, MIB1,
SH3GL3, ZNF606, SUV39H2, HMGN1, CPD, TMEM123, DENR, MOB1A, ZNF33A, AGPS, CUL2, SUB1, GOLGA7, SLC35A5, FAM20B, RAB10, MOB4, RP11-403I13.10, SLC30A6, RHOQ, FBXO3, CTD-2245F17.3, SLC26A2, BFAR, ZNF184,
POLR2M, CSNK2A1, AP3S1, TRUB1, HMGN2, RBBP4, NUP43, PANK3, CREB1, GNAI3, CTC-412M14.5, CTC-559E9.13, UBA6, FEM1B, CNOT6, IL13RA1, ELAC1, GLT8D1, RAD23B, NAP1L1, FASTKD2, ASNSD1, ZNF84, RP11-23J9.6, NUCKS1,
CCSAP, C1QTNF3-AMACR, PDS5A, FAM120AOS, ZNF649, CD164, ZFYVE16, C3orf38, ARFIP1, VPS26A, C5orf24, RP11-707G14.8, ZNF443, ZNF182, RP11-235D19.4, ZFP91, HAUS1, NUP54, CBX5, RBM27, ZNF880, RMP64, RAB18, ZNF626, ZNF680P1
